Organism: Homo sapiens
Source: Enrichr library Azimuth 2023
Set type: marker genes of a cell type
Resource: https://azimuth.hubmapconsortium.org/

Genes (9):
MAGI2, PCDH18, NPNT, LAMP5, NMBR, CXCL14, PDE4B, EPHA6, PRELID2

Set: Motor Cortex-cluster-LAMP5+ NMBR+ Layer 1 GABAergic Neuron
